Organism: Homo sapiens
Source: Harmonizome dataset Phosphosite Textmining Biological Term Annotations
Set type: biological term
Association: protein-biological term associations by occurrence of biological term in abstracts of publications describing phosphosite on protein
Measurement: association by text-mining

Genes (281):
ACACA, ADAM17, ADRB2, AFAP1L2, AGTR1, AKT1, AKT2, ALOX5, APBB1, AQP2, AR, ARHGAP31, ARHGEF2, ARRB1, ARRB2, ATF1, ATF2, ATM, BAD, BCAR1, BCL2, BCL2L11, BCR, BEX1, BIK,
BLVRA, BMPR1A, BRAF, BTG2, BTK, CACNA1B, CACNA1C, CACNB1, CAD, CALD1, CAMK2A, CANX, CASP9, CASR, CCDC6, CCKBR, CCR5, CCR7, CDC25A, CDC25C, CDK1, CDKN1A, CDX2, CEBPA, CEBPB,
CENPE, CHEK1, CHEK2, CHRM2, CIITA, CNN3, CREB1, CRHR1, CRYAB, CSF1R, CSNK2A1, CTNNA1, CTTN, DAPK1, DOK1, DOK2, DUSP1, DUSP29, DUSP4, DUSP5, DUSP6, DUSP9, EGFR, EIF4E, EIF4EBP1,
EIF4G1, ELK1, ELK3, ELK4, EP300, EPHB1, EPOR, ERBB2, ERBB3, ERBB4, ESR1, ETS1, ETV1, ETV6, EWSR1, EXOC7, FADD, FGFR1, FLT1, FLT3, FLT4, FOS, FOSL1, FOXC1, FOXO1,
FTH1, FYN, GAB1, GAB2, GAP43, GATA4, GIT1, GJA1, GOLGA2, GRB7, GRIA1, GRIN1, GRK2, GSK3A, GSK3B, H2AX, H2BC3, H3-3B, H3C1, HSF1, HSPB8, HTT, IGF1R, IL16, IL6ST,
INSR, IRS1, ITGB3, ITGB4, ITPR1, JAK2, JUN, JUND, KIT, KLF4, KRT8, KSR1, LAMTOR5, LCK, LCP2, LEPR, LIFR, LIMA1, LIME1, LIPE, LRP1, MAP2K1, MAP2K2, MAPK1, MAPK14,
MAPK3, MAPK6, MAPK7, MAPK8, MBP, MED1, MEF2A, MET, MITF, MKNK1, MKNK2, MPL, MRTFA, MTMR2, MTOR, MYC, MYL12B, MYOCD, NCAM1, NCF1, NCOA3, NDEL1, NEFL, NEUROD1, NFATC4,
NFKBIA, NOS3, NR1I3, NR3C1, NR4A1, NR4A2, NSMF, NTRK1, NTRK2, OPRD1, OPRK1, OSMR, PAK1, PAK4, PARP1, PDGFRB, PDPK1, PDX1, PEA15, PEBP1, PGAP3, PIK3R1, PKM, PLA2G4A, PLCG1,
POLR2A, POU4F1, POU5F1, PPARA, PPARG, PPP2CA, PRKAA1, PRKCA, PRKCD, PRKCI, PRKCQ, PRKCZ, PRKD1, PRL, PTK2, PTK2B, PTPN1, PTPN2, PTPN7, PTPRR, PXN, RAC1, RAF1, RALGAPA2, RASGRF1,
RELA, RET, RGS19, RNF2, ROCK2, RPS3, RPS6, RPS6KA1, RPS6KA4, RPS6KA5, RPS6KB1, RRN3, RUNX2, RXRA, S100A9, SLC6A3, SLC9A1, SMAD2, SORBS3, SP1, SPHK1, SPHK2, SPRY2, SRC, SREBF1,
SRF, STAR, STAT1, STAT3, STAT5A, STAT6, STIM1, STK11, STMN1, SULT4A1, SYN1, TAB1, TAB2, TAB3, TAL1, TAL2, TCF3, TH, THRB, TNNI3, TOB1, TP53, TRPC6, TRPV1, TSC2,
UBE2I, UBTF, UBXN1, VIM, XBP1, ZC3HC1

Set: erk1/2
